CORUM
Organism: Mus musculus
Source: Enrichr
Each entry lists subunits of a protein complex or assembly.

## Ets2-Ini1-Smarce1-Smarca4 complex (mouse)
Genes: Smarcb1, Gm8494, Ets2, Smarca4

## Eya1/3-Dach1/2-Six1 complex (mouse)
Genes: Dach1, Dach2, Eya1, Eya3, Six1

## FKBP12-FK506 complex (mouse)
Genes: Fkbp1a, Mtor

## Fertilin complex (Adam1a, Adam2) (mouse)
Genes: Adam2, Adam1a

## Fertilin complex (Adam1b, Adam2) (mouse)
Genes: Adam2, Adam1b

## Fgf2-Ck2 complex (mouse)
Genes: Csnk2b, Fgf2

## Fgf2-Rsk2 complex (mouse)
Genes: Rps6ka3, Fgf2

## Fgr-Pyk2-p190RhoGap complex (mouse)
Genes: Fgr, Arhgap35, Ptk2b

## Fmrp-Lgl complex (mouse)
Genes: Fmr1, Llgl1

## Foxo4-Srf-Myocd complex (mouse)
Genes: Myocd, Srf, Foxo4

## Frs2-Shp2 complex, FGF stimulated (mouse)
Genes: Ptpn11, Frs2

## G protein complex (Btk, Gng2, Gnb1) (mouse)
Genes: Gng2, Gnb1, Btk

## G protein complex (Hdac4, Gnb1, Gng2) (mouse)
Genes: Gng2, Hdac4, Gnb1

## G protein complex (Hdac5, Gnb1, Gng2) (mouse)
Genes: Gng2, Hdac5, Gnb1

## GTP-Rho-Rhpn1-Ropn1 complex (mouse)
Genes: Rhoa, Rhpn1, Ropn1

## Gamma-secretase complex (Aph1a, Psen1, Psenen, Ncstn) (mouse)
Genes: Psenen, Aph1a, Psen1, Ncstn

## Gata1-Fog1 complex (mouse)
Genes: Zfpm1, Gata1

## Gata1-Gfi1b complex (mouse)
Genes: Gfi1b, Gata1

## Gata1-Ldb1-Tal1 complex (mouse)
Genes: Ldb1, Tal1, Gata1

## Gata1-Snf2h complex (mouse)
Genes: Gm13034, Gata1

## Gata1-Tal1-Tcf3-Lmo2 complex (mouse)
Genes: Lmo2, Tal1, Tcf3, Gata1

## Gata2-Tal1-Tcf3-Lmo2 complex (mouse)
Genes: Lmo2, Tal1, Tcf3, Gata2

## GluR6a-GluR6b-KA2 complex (mouse)
Genes: Grik5, Grik2

## Grb2-Lab-Blnk complex, BCR stimulated (mouse)
Genes: Lat2, Blnk, Grb2

## Grb2-Shp2 complex, FGF stimulated (mouse)
Genes: Ptpn11, Grb2

## Grb2-mSos1 complex (mouse)
Genes: Grb2, Sos1

## Grin2a-Lrp8 complex (mouse)
Genes: LOC100045356, Lrp8

## Grin2b-Lrp8 complex (mouse)
Genes: Grin2b, Lrp8

## HPFH(-198) complex (mouse)
Genes: HBG2, Gtf2f1, Gtf2h4, Dnmt1

## Heterodimer complex (Cdk9, Il6st) (mouse)
Genes: Cdk9, Il6st

## Hop2-Mnd1 complex (mouse)
Genes: Psmc3ip, LOC100044491

## Hsp110-Hsc70-Hsp25 complex (mouse)
Genes: Hsph1, Hspa8, Hspb1

## Htt-Dctn1-Hap1 complex (mouse)
Genes: Htt, Hap1, Dctn1

## Ikaros-NuRD complex (mouse)
Genes: Hdac2, Gm4864, Ikzf1, Chd4, Ikzf2, Ikzf3

## Il3rb1-Shc-Ship complex, IL-3 stimulated (mouse)
Genes: Inpp5d, Gm5500, Csf2rb

## Isl1-Jak1-Stat3 complex (mouse)
Genes: Stat3, Isl1, Jak1

## Itga-Itgb1-Ppap2b complex (mouse)
Genes: Itgb1, Itga5, Plpp3

## Itga4-Itgb1-Adam2 complex (mouse)
Genes: Itgb1, Adam2, Itga4

## Itga9-Itgb1-Thbs1 complex (mouse)
Genes: Itgb1, LOC640441, Itga9

## Itgav-Itgb3-Gsn complex (mouse)
Genes: Gsn, Itgb3, Itgav

